ABarapappa
Caenorhabditis elegans, Alliance of Genome Resources curated wild-type expression

embryonic cell

Identifier: WBbt:0006309
Parent terms: is a embryonic cell

Genes expressed here (3):
- pha-4 (Defective pharyngeal development protein 4): (Nematoda Life Stage, in situ reporter) PMID:18587405
- elt-6 (Transcription factor elt-6): (Nematoda Life Stage, in situ reporter) PMID:11532911
- egl-18 (Putative transcription factor egl-18): (Nematoda Life Stage, in situ reporter) PMID:11532911
